# 46,XY sex reversal 1

Organism: Mus musculus
Source: Alliance of Genome Resources disease annotations
Evidence codes: IEA electronic annotation

A 46 XY sex reversal characterized by an XY karyotype, phenotypically female genitalia and failure to develop secondary sexual characteristics at puberty including menstruation that has material basis in hemizygous mutation in SRY on chromosome Yp11.2.

Associated genes (1):
- Sry (sex determining region of Chr Y): implicated via orthology, IEA based on SRY (Hsa)

Identifier: DOID:0111778
Synonyms: 46,XY gonadal dysgenesis, complete, SRY-related; 46,XY sex reversal, SRY-related; Gonadal Dysgenesis, Xy Female Type; SRXY1
Parent terms: is a Y-linked monogenic disease; is a 46,XY complete gonadal dysgenesis; is a Ovotesticular Disorders of Sex Development
